TH (Homo sapiens): relations recorded in curated interaction databases

TH interacts with CAMK2G (HPRD) [PMID 6150037]; CDK11B (HPRD) [PMID 14675149]; CEP192 (IntAct) [PMID 35709258]; CRABP1 (IntAct/BioGRID) [PMID 32296183]; CREBBP (BioGRID) [PMID 22539306]; CSNK2A1 (HPRD) [PMID 14675149]; CUL4A (BioGRID) [PMID 32235678]; DAAM2 (BioGRID) [PMID 32296183]; DNAJC12 (IntAct/BioGRID) [PMID 28514442, 33961781]; FGFR1 (BioGRID) [PMID 22539306]; H3-3A (BioGRID) [PMID 22539306]; H3-3B (BioGRID) [PMID 22539306]; HNRNPK (IntAct/BioGRID) [PMID 32296183]; KDM3B (IntAct/BioGRID) [PMID 28514442, 33961781]; MAP3K7 (IntAct/BioGRID) [PMID 28514442, 33961781]; MAPK1 (BioGRID/HPRD) [PMID 1347949, 14570886]; MAPK3 (BioGRID/HPRD) [PMID 1347949]; MAPKAPK2 (HPRD) [PMID 6150037]; MDFI (IntAct/BioGRID) [PMID 32296183]; MTFR2 (IntAct/BioGRID) [PMID 28514442, 33961781]; NFIC (IntAct/BioGRID) [PMID 28514442, 32296183, 33961781]; PIAS2 (IntAct/BioGRID) [PMID 32296183]; PRKACA (HPRD) [PMID 2874140]; PUF60 (IntAct/BioGRID) [PMID 32296183]; RBMY1A1 (IntAct/BioGRID) [PMID 32296183].
TH interacts with RELL1 (IntAct/BioGRID) [PMID 28514442, 33961781]; RPS6KA5 (HPRD) [PMID 12421349]; SNCA (HPRD) [PMID 11943812]; TAB1 (IntAct/BioGRID) [PMID 28514442]; TAOK2 (IntAct/BioGRID) [PMID 28514442, 33961781]; TSPYL4 (IntAct/BioGRID) [PMID 32296183]; TYSND1 (BioGRID) [PMID 22002062]; UMAD1 (IntAct/BioGRID) [PMID 32296183]; YWHAB (HPRD) [PMID 14675149]; YWHAG (IntAct) [PMID 19801645]; YWHAQ (BioGRID) [PMID 23444366]; YWHAZ (IntAct/BioGRID/HPRD) [PMID 11359875, 18181650, 19801645, 34031189]; ZBTB34 (IntAct/BioGRID) [PMID 28514442, 33961781]; ZNF569 (IntAct/BioGRID) [PMID 32296183].